Gene set: RPS5
Species: Homo sapiens
Database: Enrichr library huMAP
Set type: proteins that physically interact with the named protein or belong to its complex
Resource: http://proteincomplexes.org/

Genes (9):
- DDX47 (DEAD-box helicase 47)
- DHX30 (DExH-box helicase 30)
- LARP7 (La ribonucleoprotein 7, transcriptional regulator)
- LYAR (Ly1 antibody reactive)
- RIOX2 (ribosomal oxygenase 2)
- RPL21 (ribosomal protein L21)
- RPL27A (ribosomal protein L27a)
- RPL3 (ribosomal protein L3)
- STAU2 (staufen double-stranded RNA binding protein 2)
